Curated Gene Ontology annotations of one organism
Evidence codes: ISS sequence or structural similarity

GTPase activity (molecular function, GO:0003924)
- EFT1 (Elongation factor 2): enables, ISS

cytoplasm (cellular component, GO:0005737)
- EFT1: located in, ISS

mitochondrial inner membrane (cellular component, GO:0005743)
- COB (Cytochrome b): located in, ISS

Organism: Naumovozyma castellii
